Organism: Macaca mulatta
Source: Gene Ontology annotations
Aspect: molecular function
Evidence codes: IEA electronic annotation

Genes annotated directly (1):
- TDG (thymine DNA glycosylase): enables, IEA

Further genes annotated to more specific terms (3):
MBD4, MUTYH, PCNA

GO term: mismatch base pair DNA N-glycosylase activity
Catalysis of the removal of single bases present in mismatches by the cleavage the N-C1' glycosidic bond between the target damaged DNA base and the deoxyribose sugar. The reaction releases a free base and leaves an apurinic/apyrimidinic (AP) site.
Identifier: GO:0000700
Parent terms: is a DNA N-glycosylase activity
Child terms with annotated genes: purine-specific mismatch base pair DNA N-glycosylase activity (2); pyrimidine-specific mismatch base pair DNA N-glycosylase activity (2)
